regulation of vascular endothelial cell proliferation
Xenopus laevis, Gene Ontology annotations

Any process that modulates the frequency, rate or extent of vascular endothelial cell proliferation.

Identifier: GO:1905562
Parent terms: is a regulation of endothelial cell proliferation
Regulates: regulates vascular endothelial cell proliferation
Aspect: biological process
Evidence codes: ISS sequence or structural similarity

Genes annotated directly (2):
- slc39a9.L (solute carrier family 39 member 9 L homeolog): acts upstream of or within, ISS
- slc39a9.S (solute carrier family 39 member 9 S homeolog): acts upstream of or within, ISS
